Gene list: CDKL5-related epileptic encephalopathy ORPHA:505652
Species: Homo sapiens
Database: Enrichr library Orphanet Augmented 2021
Set type: genes associated with a disease
Resource: http://www.orphadata.org/

Genes (101):
FRRS1L, ORC4, KPNA5, UNC80, XKR4, SHPRH, WDPCP, ZNF793, ASTN2, ZNF382, AP3B2, PEAK1, CCDC144A, SSTR2, INTU, PLEKHM3, FGF13, ADCY2, SHISA9, SLC7A14, ZNF445, ZNF814, NTRK3, BCLAF3, MGAT4C,
ASH1L, TMEM45A, CACNA1A, SCAI, FBXL20, CFAP54, ZNF493, KCNJ6, ATXN3, MAGI2, ASB3, TAOK1, ADAM32, SBF2, BAZ2B, AAK1, MIPOL1, ZNF483, KCNB1, TTBK2, MBD5, ZSCAN30, FTO, CCDC122, TBC1D8B,
MAB21L3, ZC3H6, SCN1A, ATP9B, BRD10, ZDHHC15, OPHN1, ZNF891, HNRNPA1P54, KCNV1, NOPCHAP1, TRMT9B, PGM5P2, BLTP1, CYP46A1, RUFY2, FAM228B, FAM241A, SMAD2, CSMD3, SCN3B, BLOC1S6, UNC13C, MCF2L2, SLC24A2,
CCDC30, NEGR1, TNRC6B, ABCC9, EYS, KANSL1L, ZNF471, LRRTM2, UBN2, FSIP2, RPAP2, ADAMTSL3, ICA1L, CDKL5, CFAP69, ODF2L, ZNF519, AGO3, TMEM212, HOOK3, GPR137C, ZBTB8B, FRK, KIAA1328, PCDHA4,
MYO9A
